Disease: Senior-Loken syndrome 7
Species: Mus musculus
Database: Alliance of Genome Resources disease annotations
Description: A Senior-Loken syndrome that has material basis in homozygous or compound heterozygous mutation in the SDCCAG8 gene on chromosome 1q43.
Identifier: DOID:0061281
Synonyms: SLSN7
Parent terms: is a Senior-Loken syndrome; is a retinal degeneration
Evidence codes: IEA electronic annotation

Associated genes (1):
- Sdccag8 (serologically defined colon cancer antigen 8): implicated via orthology, IEA based on SDCCAG8 (Hsa)
